Organism: Homo sapiens
Source: Harmonizome dataset Pathway Commons Protein-Protein Interactions
Set type: interacting protein
Association: protein-protein associations from low-throughput or high-throughput protein-protein interaction data
Measurement: association by data aggregation

Genes (118):
- SLC25A6 (solute carrier family 25 member 6)
- CTTN (cortactin)
- GAREM2 (GRB2 associated regulator of MAPK1 subtype 2)
- FRS2 (fibroblast growth factor receptor substrate 2)
- DNM3 (dynamin 3)
- MAP4K5 (mitogen-activated protein kinase kinase kinase kinase 5)
- SOS2 (SOS Ras/Rho guanine nucleotide exchange factor 2)
- RHOD (ras homolog family member D)
- AGER (advanced glycosylation end-product specific receptor)
- WIPF1 (WAS/WASL interacting protein family member 1)
- RHOT1 (ras homolog family member T1)
- DIAPH1 (diaphanous related formin 1)
- WDR77 (WD repeat domain 77)
- DNM2 (dynamin 2)
- YWHAQ (tyrosine 3-monooxygenase/tryptophan 5-monooxygenase activation protein theta)
- PPP5C (protein phosphatase 5 catalytic subunit)
- RHOBTB1 (Rho related BTB domain containing 1)
- PIK3R3 (phosphoinositide-3-kinase regulatory subunit 3)
- CBL (Cbl proto-oncogene)
- GIT1 (GIT ArfGAP 1)
- EGFR (epidermal growth factor receptor)
- FAU (FAU ubiquitin like and ribosomal protein S30 fusion)
- PIK3C2B (phosphatidylinositol-4-phosphate 3-kinase catalytic subunit type 2 beta)
- RHOH (ras homolog family member H)
- INPPL1 (inositol polyphosphate phosphatase like 1)
- ASAP2 (ArfGAP with SH3 domain, ankyrin repeat and PH domain 2)
- SLC25A5 (solute carrier family 25 member 5)
- ERRFI1 (ERBB receptor feedback inhibitor 1)
- RHOB (ras homolog family member B)
- STAMBP (STAM binding protein)
- PTPN12 (protein tyrosine phosphatase non-receptor type 12)
- RBBP6 (RB binding protein 6, ubiquitin ligase)
- KIRREL1 (kirre like nephrin family adhesion molecule 1)
- WASL (WASP like actin nucleation promoting factor)
- MAP4K3 (mitogen-activated protein kinase kinase kinase kinase 3)
- ODR4 (odr-4 GPCR localization factor homolog)
- RHOF (ras homolog family member F, filopodia associated)
- ASAP1 (ArfGAP with SH3 domain, ankyrin repeat and PH domain 1)
- RAC2 (Rac family small GTPase 2)
- RAC3 (Rac family small GTPase 3)
- TTYH2 (tweety family member 2)
- WIPF2 (WAS/WASL interacting protein family member 2)
- DNM1 (dynamin 1)
- PSTPIP2 (proline-serine-threonine phosphatase interacting protein 2)
- SLAIN2 (SLAIN family member 2)
- PIK3AP1 (phosphoinositide-3-kinase adaptor protein 1)
- RHOG (ras homolog family member G)
- PPM1B (protein phosphatase, Mg2+/Mn2+ dependent 1B)
- HGS (hepatocyte growth factor-regulated tyrosine kinase substrate)
- GAB2 (GRB2 associated binding protein 2)
- RHOBTB2 (Rho related BTB domain containing 2)
- GAB1 (GRB2 associated binding protein 1)
- TERF2 (telomeric repeat binding factor 2)
- CDC42 (cell division cycle 42)
- RHOV (ras homolog family member V)
- HACD3 (3-hydroxyacyl-CoA dehydratase 3)
- WDR6 (WD repeat domain 6)
- SYNJ1 (synaptojanin 1)
- YWHAG (tyrosine 3-monooxygenase/tryptophan 5-monooxygenase activation protein gamma)
- NISCH (nischarin)
- VAV3 (vav guanine nucleotide exchange factor 3)
- CBLB (Cbl proto-oncogene B)
- SPINDOC (spindlin interactor and repressor of chromatin binding)
- KHDRBS1 (KH RNA binding domain containing, signal transduction associated 1)
- PPP1CA (protein phosphatase 1 catalytic subunit alpha)
- SH3PXD2B (SH3 and PX domains 2B)
- WIPF3 (WAS/WASL interacting protein family member 3)
- MYCBP (MYC binding protein)
- YWHAZ (tyrosine 3-monooxygenase/tryptophan 5-monooxygenase activation protein zeta)
- RHOA (ras homolog family member A)
- IRS4 (insulin receptor substrate 4)
- TAB1 (TGF-beta activated kinase 1 (MAP3K7) binding protein 1)
- RHOT2 (ras homolog family member T2)
- ARAP1 (ArfGAP with RhoGAP domain, ankyrin repeat and PH domain 1)
- SLC25A13 (solute carrier family 25 member 13)
- ELMO2 (engulfment and cell motility 2)
- SHC1 (SHC adaptor protein 1)
- IRS2 (insulin receptor substrate 2)
- SH2D5 (SH2 domain containing 5)
- NCKAP1 (NCK associated protein 1)
- EPS15L1 (epidermal growth factor receptor pathway substrate 15 like 1)
- PIK3CA (phosphatidylinositol-4,5-bisphosphate 3-kinase catalytic subunit alpha)
- BCR (BCR activator of RhoGEF and GTPase)
- DOCK4 (dedicator of cytokinesis 4)
- SOS1 (SOS Ras/Rac guanine nucleotide exchange factor 1)
- PTPN18 (protein tyrosine phosphatase non-receptor type 18)
- PTPN11 (protein tyrosine phosphatase non-receptor type 11)
- PTPRJ (protein tyrosine phosphatase receptor type J)
- YWHAH (tyrosine 3-monooxygenase/tryptophan 5-monooxygenase activation protein eta)
- IRS1 (insulin receptor substrate 1)
- IGF2BP1 (insulin like growth factor 2 mRNA binding protein 1)
- PIK3R2 (phosphoinositide-3-kinase regulatory subunit 2)
- YWHAB (tyrosine 3-monooxygenase/tryptophan 5-monooxygenase activation protein beta)
- RHOQ (ras homolog family member Q)
- DOCK5 (dedicator of cytokinesis 5)
- RADIL (Rap associating with DIL domain)
- ARHGAP12 (Rho GTPase activating protein 12)
- CSK (C-terminal Src kinase)
- FGD6 (FYVE, RhoGEF and PH domain containing 6)
- RHOC (ras homolog family member C)
- SH3PXD2A (SH3 and PX domains 2A)
- GRB2 (growth factor receptor bound protein 2)
- YWHAE (tyrosine 3-monooxygenase/tryptophan 5-monooxygenase activation protein epsilon)
- PPP1CC (protein phosphatase 1 catalytic subunit gamma)
- PIK3R1 (phosphoinositide-3-kinase regulatory subunit 1)
- PLCG1 (phospholipase C gamma 1)
- TEC (tec protein tyrosine kinase)
- HUNK (hormonally up-regulated Neu-associated kinase)
- RHOU (ras homolog family member U)
- WDR44 (WD repeat domain 44)
- TSG101 (tumor susceptibility 101)
- CSRP1 (cysteine and glycine rich protein 1)
- PIK3CB (phosphatidylinositol-4,5-bisphosphate 3-kinase catalytic subunit beta)
- GAREM1 (GRB2 associated regulator of MAPK1 subtype 1)
- SNX18 (sorting nexin 18)
- RHOJ (ras homolog family member J)
- SIRPA (signal regulatory protein alpha)
- CD2AP (CD2 associated protein)

Set: ARHGAP20
Rho GTPase activating protein 20.  (NCBI Entrez Gene Database, 57569)
Link: http://www.ncbi.nlm.nih.gov/gene/57569
